# Highly expressed in Natural killer cell

Organism: Mus musculus
Source: miEAA, Cellular miRNAome Highly expressed mature

microRNAs (15):
- mmu-miR-26a-5p
- mmu-miR-142a-5p
- mmu-let-7g-5p
- mmu-miR-101b-3p
- mmu-miR-92a-3p
- mmu-miR-21a-5p
- mmu-miR-146b-5p
- mmu-miR-186-5p
- mmu-miR-191-5p
- mmu-miR-181a-5p
- mmu-miR-150-5p
- mmu-miR-22-3p
- mmu-let-7c-5p
- mmu-let-7f-5p
- mmu-miR-29a-3p
